# mesonephros of male

Organism: Mus musculus
Source: Alliance of Genome Resources curated wild-type expression
Aspect: anatomical structure

Genes expressed here (383):
- Defb19: (TS21, RT-PCR) PMID:15533830; (TS20, RT-PCR) PMID:15533830; 1 more
- Ddx3x: (TS20, RT-PCR) PMID:16728723
- Col18a1: (TS20, RNA in situ)
- Sfrp5: (TS21, RNA in situ) PMID:16700072
- Rhoa: (TS20, RNA in situ)
- Ddx3y: (TS20, RT-PCR) PMID:16728723
- C1qa: (TS20, RNA in situ)
- Tagln: (TS21, RNA in situ); (TS21, RNA in situ) PMID:19334288
- Pcyox1: (TS20, RNA in situ)
- Reck: (TS21, RNA in situ); (TS21, RNA in situ) PMID:19334288
- Ddt: (TS21, RNA in situ)
- Elavl1: (TS20, RNA in situ); (TS21, RNA in situ); 1 more
- Efr3a: (TS21, RNA in situ)
- Ascl1: (TS21, RNA in situ)
- Nid2 (nidogen 2): (TS20, RNA in situ)
- Hbb-y: (TS21, RNA in situ)
- Gata4: (TS22, RT-PCR) PMID:15533830; (TS21, RT-PCR) PMID:15533830; 1 more
- Rif1: (TS20, RNA in situ)
- Ehbp1l1 (EH domain binding protein 1-like 1): (TS21, RNA in situ)
- Col16a1 (collagen, type XVI, alpha 1): (TS20, RNA in situ)
- Mrps23: (TS21, RNA in situ)
- Itgb8: (TS21, RNA in situ)
- B230117O15Rik: (TS20, RNA in situ)
- Klhl4: (TS21, RNA in situ)
- Col6a3: (TS20, RNA in situ)
- Dkk1: (TS21, RNA in situ)
- Ddr2 (discoidin domain receptor family, member 2): (TS21, RNA in situ) PMID:19334288; (TS21, RNA in situ)
- Snrnp70: (TS20, RNA in situ)
- Smarca5: (TS21, RNA in situ)
- Man1a2: (TS21, RNA in situ)
- Csrp1: (TS21, RNA in situ)
- Tgfbr1: (TS21, RNA in situ)
- Ptgds: (TS21, RT-PCR) PMID:15533830; (TS22, RT-PCR) PMID:15533830; 1 more
- Akr1c12: (TS20, RNA in situ)
- Mro: (TS21, RT-PCR) PMID:15533830; (TS22, RT-PCR) PMID:15533830; 1 more
- Fgf9: (TS22, RT-PCR) PMID:15533830; (TS21, RT-PCR) PMID:15533830; 2 more
- Mir6236: (TS22, RT-PCR) PMID:41255714; (TS20, RT-PCR) PMID:41255714
- Ywhab: (TS20, RNA in situ)
- Upk3a: (TS21, RNA in situ) PMID:19334288
- Lgr5: (TS21, RNA in situ)
- Rps9: (TS20, RNA in situ)
- Wnt4: (TS20, RT-PCR) PMID:30067986; (TS20, RT-PCR) PMID:21654186; 3 more
- Dnm3os: (TS21, RNA in situ); (TS21, RNA in situ) PMID:19334288
- C1qbp (complement component 1, q subcomponent binding protein): (TS20, RNA in situ)
- Carhsp1 (calcium regulated heat stable protein 1): (TS20, RNA in situ) PMID:19334288; (TS20, RNA in situ)
- Gulp1: (TS21, RNA in situ); (TS21, RNA in situ) PMID:19334288
- Smarcd1: (TS20, RNA in situ)
- Macrod2 (mono-ADP ribosylhydrolase 2): (TS21, RNA in situ)
- Ntrk3: (TS21, RNA in situ)
- Tgfbi (transforming growth factor, beta induced): (TS20, RNA in situ); (TS20, RNA in situ) PMID:19334288; 1 more
- Xist: (TS22, RT-PCR) PMID:41255714; (TS20, RNA in situ); 2 more
- Sgcb: (TS20, RNA in situ)
- Pmaip1: (TS21, RNA in situ)
- Pcdh19: (TS20, RNA in situ)
- Cdh4: (TS20, RNA in situ); (TS23, RNA in situ)
- Hbb-bh1: (TS21, RNA in situ)
- Dlx5: (TS21, RNA in situ)
- Adam19: (TS20, RNA in situ); (TS21, RNA in situ)
- Lrrn4: (TS21, RNA in situ)
- Igdcc3: (TS21, RNA in situ) PMID:19334288
- Tgfb2: (TS20, RNA in situ)
- Sox9: (TS21, RT-PCR) PMID:15533830; (TS22, RT-PCR) PMID:15533830; 2 more
- Kdm1a: (TS23, RNA in situ); (TS22, RNA in situ)
- Foxl2: (TS20, RT-PCR) PMID:21654186
- Exo1: (TS21, RNA in situ)
- C4b: (TS21, RNA in situ) PMID:19334288; (TS21, RNA in situ)
- Synpo: (TS21, RNA in situ); (TS21, RNA in situ) PMID:19334288
- Tgfb1i1: (TS21, RNA in situ) PMID:19334288; (TS21, RNA in situ)
- Sox17: (TS21, RNA in situ)
- Maf: (TS21, RNA in situ)
- Tcf21: (TS21, RT-PCR) PMID:15533830; (TS22, RT-PCR) PMID:15533830; 1 more
- Mir202: (TS22, RT-PCR) PMID:41255714; (TS20, RT-PCR) PMID:41255714
- Kcnj8: (TS21, RNA in situ); (TS21, RNA in situ) PMID:19334288
- Lama4: (TS21, RNA in situ)
- Ska1: (TS21, RNA in situ)
- Aard: (TS20, RT-PCR) PMID:15533830; (TS21, RT-PCR) PMID:15533830; 1 more
- Efna1: (TS21, RNA in situ)
- Id1: (TS21, RNA in situ)
- Enpep: (TS21, RNA in situ); (TS21, RNA in situ) PMID:19334288
- Mtap: (TS20, RNA in situ)
- Rbp1: (TS21, RNA in situ)
- Pepd: (TS20, RNA in situ) PMID:19334288; (TS20, RNA in situ)
- Ide: (TS21, RNA in situ)
- Aff3: (TS21, RNA in situ); (TS21, RNA in situ) PMID:19334288
- Tgm5: (TS21, RNA in situ) PMID:19334288; (TS21, RNA in situ)
- Mtch2: (TS20, RNA in situ)
- Smchd1: (TS20, RNA in situ); (TS20, RNA in situ) PMID:19334288
- Hmgcs2: (TS21, RNA in situ); (TS22, RNA in situ)
- 5830407P18Rik: (TS20, RNA in situ)
- Amh: (TS20, RT-PCR) PMID:21654186
- Pja1: (TS20, RNA in situ)
- Ptn: (TS20, RNA in situ); (TS20, RNA in situ) PMID:19334288
- Sel1l: (TS21, RNA in situ)
- Npy: (TS20, RNA in situ); (TS21, RNA in situ)
- Sparc: (TS20, RNA in situ)
- Cltrn (collectrin, amino acid transport regulator): (TS21, RNA in situ)
- Itga9: (TS21, RNA in situ); (TS21, RNA in situ) PMID:19334288
- Fam53a: (TS20, RNA in situ)
- Gpr183: (TS21, RNA in situ) PMID:19334288; (TS21, RNA in situ)
- Sae1: (TS20, RNA in situ)
- Col8a2: (TS21, RNA in situ); (TS21, RNA in situ) PMID:19334288
- Zfpm2: (TS20, RT-PCR) PMID:15533830; (TS22, RT-PCR) PMID:15533830; 1 more
- Serpini1: (TS21, RNA in situ)
- Pcnt: (TS20, RNA in situ)
- Trpc2: (TS20, RNA in situ)
- Smoc2: (TS22, RT-PCR) PMID:19842175; (TS23, RNA in situ) PMID:19842175; 6 more
- Pmpca: (TS20, RNA in situ)
- Scrn1: (TS21, RNA in situ) PMID:19864314; (TS20, RNA in situ) PMID:19864314
- Wt1: (TS22, RT-PCR) PMID:15533830; (TS20, RT-PCR) PMID:15533830; 1 more
- Apcdd1: (TS21, RNA in situ)
- Adam24: (TS20, RNA in situ)
- Unc5cl: (TS21, RNA in situ) PMID:19334288; (TS21, RNA in situ)
- Ltbp1: (TS23, RNA in situ); (TS20, RNA in situ); 2 more
- Col6a1: (TS20, RNA in situ); (TS20, RNA in situ) PMID:19334288; 1 more
- Fgf15: (TS20, RNA in situ); (TS23, RNA in situ)
- Mfap4: (TS21, RNA in situ); (TS21, RNA in situ) PMID:19334288; 1 more
- Cd34: (TS20, RNA in situ); (TS21, RNA in situ)
- Bgn: (TS20, RNA in situ)
- Dnajc15: (TS21, RNA in situ)
- Ren1: (TS20, RT-PCR) PMID:15533830; (TS21, RT-PCR) PMID:15533830; 1 more
- Sema5a: (TS21, RNA in situ); (TS21, RNA in situ) PMID:19334288
- Nfia: (TS21, RNA in situ); (TS21, RNA in situ) PMID:19334288
- Igf1 (insulin-like growth factor 1): (TS21, RNA in situ)
- Stox2: (TS21, RNA in situ)
- Epha4: (TS21, RNA in situ); (TS21, RNA in situ) PMID:19334288
- Col2a1: (TS22, RT-PCR) PMID:15533830; (TS20, RT-PCR) PMID:15533830; 1 more
- Scnn1b: (TS21, RNA in situ)
- Hhip: (TS22, RT-PCR) PMID:15533830; (TS20, RT-PCR) PMID:15533830; 1 more
- Mmp2: (TS22, RT-PCR) PMID:30061417
- Cyp51: (TS20, RNA in situ)
- Fgfr2: (TS21, RT-PCR) PMID:15533830; (TS20, RT-PCR) PMID:15533830; 1 more
- Rbms2: (TS20, RNA in situ); (TS20, RNA in situ) PMID:19334288
- Tmem147: (TS21, RNA in situ); (TS21, RNA in situ) PMID:19334288
- Col14a1 (collagen, type XIV, alpha 1): (TS20, RNA in situ) PMID:19334288; (TS20, RNA in situ)
- Lhx1os: (TS20, RNA in situ)
- Kif5c: (TS21, RNA in situ)
- Hpgd: (TS21, RNA in situ)
- Wnt7a: (TS21, RNA in situ)
- Emx2: (TS20, RT-PCR) PMID:15533830; (TS21, RT-PCR) PMID:15533830; 1 more
- Msx2: (TS21, RNA in situ)
- Ngfr (nerve growth factor receptor (TNFR superfamily, member 16)): (TS21, RT-PCR) PMID:15533830; (TS22, RT-PCR) PMID:15533830; 1 more
- Dnmt1: (TS22, RNA in situ); (TS23, RNA in situ)
- Serpine2: (TS22, RT-PCR) PMID:15533830; (TS20, RT-PCR) PMID:15533830; 1 more
- Nr5a1: (TS21, RT-PCR) PMID:15533830; (TS20, RT-PCR) PMID:15533830; 1 more
- Clp1: (TS20, RNA in situ); (TS20, RNA in situ) PMID:19334288
- Vcan: (TS20, RNA in situ) PMID:19334288; (TS20, RNA in situ)
- Usp39: (TS20, RNA in situ)
- Shh: (TS21, RNA in situ) PMID:19842175
- Rspo1: (TS20, RT-PCR) PMID:21654186; (TS21, RNA in situ) PMID:19334288; 1 more
- Htra1: (TS21, RNA in situ); (TS21, RNA in situ) PMID:19334288
- Ltbp3: (TS20, RNA in situ)
- Cd2ap: (TS21, RNA in situ)
- Acaa1b: (TS21, RNA in situ)
- Fbxo30: (TS20, RNA in situ); (TS20, RNA in situ) PMID:19334288
- Myo15b: (TS21, RNA in situ)
- Col4a5: (TS20, RNA in situ)
- Notch2: (TS21, RNA in situ) PMID:18801836
- Amhr2: (TS21, RNA in situ) PMID:16700072
- Dtna: (TS20, RT-PCR) PMID:15533830; (TS21, RT-PCR) PMID:15533830; 1 more
- Nr2f2: (TS21, RNA in situ); (TS21, RNA in situ) PMID:19334288
- Myl9: (TS21, RNA in situ); (TS21, RNA in situ) PMID:19334288
- Slc3a1: (TS21, RNA in situ); (TS21, RNA in situ) PMID:19334288
- Lix1l: (TS21, RNA in situ) PMID:19334288; (TS21, RNA in situ)
- Srrm1: (TS20, RNA in situ); (TS20, RNA in situ) PMID:19334288
- Cyp26b1: (TS20, RT-PCR) PMID:15533830; (TS20, RT-PCR) PMID:21654186
- Nr0b1: (TS22, RT-PCR) PMID:15533830; (TS20, RT-PCR) PMID:15533830; 3 more
- Usp9x (ubiquitin specific peptidase 9, X chromosome): (TS21, RNA in situ)
- Cdkn1a: (TS21, RNA in situ)
- Gas6: (TS20, RNA in situ)
- Rbm39: (TS21, RNA in situ)
- Myct1: (TS21, RNA in situ)
- Lamb1: (TS20, RNA in situ); (TS20, RNA in situ) PMID:19334288
- Ace2: (TS21, RNA in situ) PMID:19334288; (TS21, RNA in situ)
- Dag1: (TS20, RNA in situ)
- Col9a1: (TS20, RNA in situ); (TS21, RNA in situ) PMID:19334288; 1 more
- Sfrp2: (TS21, RNA in situ) PMID:16700072; (TS22, RNA in situ) PMID:16700072
- Ano1: (TS20, RNA in situ); (TS23, RNA in situ)
- Psd2: (TS20, RNA in situ); (TS21, RNA in situ)
- Irx3: (TS20, RT-PCR) PMID:21654186
- Ackr3: (TS21, RNA in situ)
- Prdm1: (TS21, RNA in situ)
- Aspn: (TS20, RNA in situ)
- S1pr3: (TS21, RNA in situ)
- Nusap1: (TS20, RNA in situ)
- Slc6a20b: (TS21, RNA in situ)
- Mfap1b: (TS20, RNA in situ) PMID:19334288; (TS20, RNA in situ)
- Kit: (TS20, RT-PCR) PMID:7999045
- Trim35: (TS21, RNA in situ)
- Edf1: (TS21, RNA in situ)
- Cbln4: (TS20, RNA in situ); (TS20, RT-PCR) PMID:15533830; 2 more
- Prpf19: (TS20, RNA in situ)
- Gtf2f2: (TS20, RNA in situ)
- Enc1: (TS21, RNA in situ)
- Ddx47: (TS20, RNA in situ); (TS20, RNA in situ) PMID:19334288
- Lgals1: (TS21, RNA in situ); (TS21, RNA in situ) PMID:19334288
- Dcn: (TS20, RNA in situ) PMID:19334288; (TS20, RNA in situ)
- Foxp2: (TS21, RNA in situ)
- Wnt5a: (TS22, RT-PCR) PMID:15533830; (TS21, RNA in situ); 2 more
- Arl1 (ADP-ribosylation factor-like 1): (TS20, RNA in situ); (TS20, RNA in situ) PMID:19334288
- Ccne2: (TS21, RNA in situ); (TS21, RNA in situ) PMID:19334288
- Ms4a6b: (TS21, RNA in situ)
- Acox3: (TS20, RNA in situ)
- Wnt7b: (TS21, RNA in situ)
- Gja1: (TS20, RNA in situ); (TS23, RNA in situ)
- Map1b: (TS21, RNA in situ)
- Cthrc1: (TS20, RNA in situ)
- Col13a1: (TS20, RNA in situ)
- Gap43: (TS21, RNA in situ)
- Adamts19: (TS22, RT-PCR) PMID:15533830; (TS20, RT-PCR) PMID:15533830; 1 more
- Npnt (nephronectin): (TS20, RNA in situ); (TS23, RNA in situ)
- Axin2: (TS20, RT-PCR) PMID:21654186; (TS22, RNA in situ)
- Neat1: (TS20, RT-PCR) PMID:41255714; (TS22, RT-PCR) PMID:41255714
- Zfp623: (TS20, RNA in situ)
- Lrrc40: (TS20, RNA in situ); (TS20, RNA in situ) PMID:19334288
- Star: (TS22, RT-PCR) PMID:15533830; (TS20, RT-PCR) PMID:15533830; 1 more
- Pdgfa: (TS22, RT-PCR) PMID:15533830; (TS21, RT-PCR) PMID:15533830; 2 more
- Bmp2: (TS21, RT-PCR) PMID:15533830; (TS20, RT-PCR) PMID:15533830; 2 more
- Hsd3b1: (TS22, RT-PCR) PMID:15533830; (TS21, RT-PCR) PMID:15533830; 1 more
- Gpd1: (TS21, RNA in situ)
- Dzip1: (TS21, RNA in situ)
- Dhh: (TS20, RT-PCR) PMID:21654186; (TS21, RNA in situ)
- Golm2: (TS21, RNA in situ)
- Fbn2: (TS20, RNA in situ); (TS20, RNA in situ) PMID:19334288
- Cbln1: (TS20, RT-PCR) PMID:15533830
- Gata2 (GATA binding protein 2): (TS21, RT-PCR) PMID:15533830; (TS20, RNA in situ) PMID:11804789; 5 more
- Fancc: (TS22, RT-PCR) PMID:10951504
- Tmem100: (TS20, RNA in situ); (TS23, RNA in situ); 2 more
- Arx: (TS20, immunohistochemistry) PMID:12379852
- Lmcd1: (TS21, RNA in situ); (TS21, RNA in situ) PMID:19334288
- Cpb2: (TS20, RNA in situ); (TS21, RNA in situ)
- Fbln2: (TS20, RNA in situ) PMID:19864314; (TS21, RNA in situ) PMID:19864314
- Hdlbp: (TS21, RNA in situ)
- Mmrn1: (TS21, RNA in situ)
- Acss1: (TS20, RNA in situ)
- Lims1: (TS20, RNA in situ)
- Emilin1: (TS21, RNA in situ) PMID:19334288; (TS21, RNA in situ)
- Pbx2: (TS21, RNA in situ)
- Nphp1: (TS21, RNA in situ)
- Ofd1: (TS21, RNA in situ)
- Hoxa10: (TS21, RNA in situ) PMID:19334288; (TS23, RNA in situ) PMID:7700356; 1 more
- Prickle2: (TS21, RNA in situ); (TS21, RNA in situ) PMID:19334288
- Mc2r: (TS20, RT-PCR) PMID:15533830; (TS22, RT-PCR) PMID:15533830; 1 more
- Hapln1: (TS21, RNA in situ); (TS21, RNA in situ) PMID:19334288
- 8030497I03Rik: (TS20, RNA in situ)
- Vnn1: (TS21, RT-PCR) PMID:15533830; (TS22, RT-PCR) PMID:15533830; 1 more
- Kdr: (TS20, knock-in reporter) PMID:20848132
- Pid1: (TS21, RNA in situ); (TS21, RNA in situ) PMID:19334288
- Slc18a1: (TS21, RNA in situ)
- Olfml3: (TS21, RNA in situ); (TS21, RNA in situ) PMID:19334288
- Jag1: (TS20, RNA in situ)
- Gtf2f1: (TS20, RNA in situ)
- Riok2: (TS20, RNA in situ)
- Psme3: (TS21, RNA in situ)
- Rel: (TS21, RNA in situ)
- Nfat5: (TS21, RNA in situ)
- Spry2: (TS21, RNA in situ)
- Arpc1b: (TS21, RNA in situ); (TS21, RNA in situ) PMID:19334288
- Zeb2: (TS21, RNA in situ) PMID:19334288; (TS21, RNA in situ)
- Qki: (TS21, RT-PCR) PMID:15533830; (TS20, RT-PCR) PMID:15533830; 1 more
- Slc27a2: (TS21, RNA in situ)
- Aldh1a2: (TS21, RNA in situ)
- 4933409K07Rik: (TS21, RNA in situ) PMID:19334288; (TS21, RNA in situ)
- Lars2: (TS20, RT-PCR) PMID:41255714; (TS22, RT-PCR) PMID:41255714
- Ror2: (TS20, RNA in situ) PMID:24753105; (TS21, RNA in situ) PMID:24753105
- Srrd: (TS20, RNA in situ); (TS20, RNA in situ) PMID:19334288
- Mir6240: (TS22, RT-PCR) PMID:41255714; (TS20, RT-PCR) PMID:41255714
- Dmrt1: (TS20, RT-PCR) PMID:15533830
- Prokr2: (TS21, RT-PCR) PMID:15533830; (TS20, RT-PCR) PMID:15533830; 1 more
- Stra8: (TS20, RT-PCR) PMID:20833365
- Phlda2: (TS21, RNA in situ); (TS21, RNA in situ) PMID:19334288
- Sry: (TS20, RT-PCR) PMID:15533830
- Lhx1: (TS21, RNA in situ) PMID:19334288; (TS21, RNA in situ); 2 more
- Papss2: (TS20, RNA in situ)
- Mynn: (TS21, RNA in situ)
- Fus: (TS20, RNA in situ)
- Ly86: (TS21, RNA in situ)
- Lhfpl3: (TS21, RNA in situ)
- Itga4: (TS21, RNA in situ) PMID:19334288; (TS21, RNA in situ)
- Col4a2: (TS20, RNA in situ)
- Stc1: (TS21, RNA in situ)
- Mbtps1: (TS21, RNA in situ)
- Anks1b: (TS20, RT-PCR) PMID:41255714; (TS22, RT-PCR) PMID:41255714
- Myo10: (TS20, RNA in situ)
- Gli1: (TS20, RNA in situ) PMID:19842175; (TS21, RNA in situ) PMID:19842175
- Mybpc1: (TS21, RNA in situ)
- Ptk2: (TS21, RNA in situ) PMID:20737507; (TS20, RNA in situ) PMID:20737507
- Syisl (Synpo2 intron sense-overlapping lncRNA): (TS21, RNA in situ)
- Itih5: (TS21, RNA in situ) PMID:19334288; (TS21, RNA in situ)
- Meis1: (TS20, RNA in situ)
- Tbx2: (TS21, RNA in situ)
- Phc1: (TS20, RNA in situ) PMID:19334288; (TS20, RNA in situ)
- Col23a1: (TS21, RNA in situ)
- Cyp11a1: (TS22, RT-PCR) PMID:15533830; (TS21, RT-PCR) PMID:15533830; 1 more
- Pgam1: (TS20, RNA in situ)
- Meiob: (TS21, RNA in situ)
- Grhl1: (TS21, RNA in situ)
- Kpna2: (TS20, RNA in situ); (TS23, RNA in situ)
- Col5a2: (TS20, RNA in situ) PMID:19334288; (TS20, RNA in situ)
- Egr1: (TS21, RNA in situ)
- Cd99l2: (TS21, RNA in situ)
- Dazl: (TS22, RT-PCR) PMID:10951504
- Canx: (TS21, RNA in situ)
- Fbp1: (TS21, RNA in situ)
- Cdh11: (TS20, RT-PCR) PMID:15533830; (TS21, RT-PCR) PMID:15533830; 3 more
- Egfl6: (TS21, RNA in situ)
- Cep83: (TS21, RNA in situ)
- Aadac: (TS21, RNA in situ)
- Calcb: (TS21, RNA in situ)
- Scarb1: (TS20, RT-PCR) PMID:15533830; (TS21, RT-PCR) PMID:15533830; 1 more
- Nuf2 (NUF2, NDC80 kinetochore complex component): (TS20, RNA in situ)
- Igfbp2: (TS21, RNA in situ); (TS21, RNA in situ) PMID:19334288
- Fancg: (TS22, RT-PCR) PMID:10951504
- P4ha1: (TS20, RNA in situ)
- C1qtnf2: (TS20, RNA in situ)
- Cd24a (CD24a antigen): (TS21, RNA in situ)
- Nanos2: (TS20, RT-PCR) PMID:20833365
- Elob: (TS21, RNA in situ)
- Tdrkh: (TS21, RNA in situ)
- Mfap2: (TS20, RNA in situ); (TS20, RNA in situ) PMID:19334288
- Kcnab1 (potassium voltage-gated channel, shaker-related subfamily, beta member 1): (TS21, RNA in situ)
- Cst3 (cystatin C): (TS20, RNA in situ) PMID:10707901
- Fanca: (TS22, RT-PCR) PMID:10951504
- Smoc1: (TS21, RT-PCR) PMID:19842175; (TS22, RT-PCR) PMID:19842175; 1 more
- Iqgap2: (TS21, RNA in situ)
- Gfra1: (TS21, RNA in situ)
- Fst: (TS22, RT-PCR) PMID:15533830; (TS21, RNA in situ); 3 more
- Fyttd1: (TS20, RNA in situ)
- Nr2f1os (nuclear receptor 2 subfamily 1 opposite strand): (TS21, RNA in situ)
- Sp5: (TS20, RT-PCR) PMID:21654186
- Casq2: (TS21, RNA in situ)
- Lhx9: (TS21, RT-PCR) PMID:15533830; (TS20, RT-PCR) PMID:15533830; 1 more
- Col9a3: (TS20, RT-PCR) PMID:15533830; (TS21, RT-PCR) PMID:15533830; 1 more
- Sh3bgrl: (TS20, RNA in situ)
- Cxxc4: (TS21, RNA in situ)
- Lfng: (TS21, RNA in situ) PMID:18801836
- Lama1: (TS20, RNA in situ); (TS20, RNA in situ) PMID:19334288
- Smu1: (TS20, RNA in situ)
- Ptger4: (TS21, RNA in situ)
- Pias1: (TS21, immunohistochemistry) PMID:17440973
- Limd2: (TS20, RNA in situ)
- Gli2: (TS21, RNA in situ) PMID:19842175; (TS20, RNA in situ) PMID:19842175
- Notch3: (TS21, RNA in situ) PMID:18801836
- Gria4: (TS21, RNA in situ) PMID:19334288; (TS21, RNA in situ)
- Slc9a2: (TS21, RNA in situ)
- Ssr1: (TS20, RNA in situ); (TS20, RNA in situ) PMID:19334288
- Niban1: (TS21, RNA in situ)
- Paics: (TS20, RNA in situ)
- Igfbp7: (TS21, RNA in situ); (TS21, RNA in situ) PMID:19334288
- Loxl1: (TS20, RNA in situ)
- Ppp1r3c: (TS21, RNA in situ)
- Pdgfra (platelet derived growth factor receptor, alpha polypeptide): (TS22, RT-PCR) PMID:15533830; (TS20, RT-PCR) PMID:15533830; 3 more
- Slc2a3: (TS21, RNA in situ)
- Mfap5: (TS20, RNA in situ); (TS21, RNA in situ)
- Spdya: (TS20, RNA in situ); (TS22, RNA in situ); 2 more
- Ncbp2: (TS20, RNA in situ)
- Ints10: (TS20, RNA in situ); (TS20, RNA in situ) PMID:19334288
- Sostdc1: (TS20, RT-PCR) PMID:15533830; (TS21, RT-PCR) PMID:15533830; 1 more
- Lef1: (TS21, RNA in situ)
- Sbspon (somatomedin B and thrombospondin, type 1 domain containing): (TS21, RNA in situ)
- Entpd5: (TS21, RNA in situ)
- Vip: (TS21, RNA in situ)
- Rad23b: (TS20, RNA in situ)
- Gng2: (TS21, RNA in situ)
- Col3a1: (TS21, RNA in situ) PMID:19334288; (TS21, RNA in situ)
- Ndufa11: (TS21, RNA in situ)
- Elovl6: (TS20, RNA in situ)
- Prss23: (TS21, RNA in situ)
- Nebl: (TS21, RNA in situ); (TS21, RNA in situ) PMID:19334288
- Tmem45a: (TS21, RNA in situ)
- Meg3: (TS21, RNA in situ); (TS21, RNA in situ) PMID:19334288
- Tmem255a: (TS21, RNA in situ)
- Poldip2 (polymerase (DNA-directed), delta interacting protein 2): (TS20, RNA in situ)
- Adam12: (TS21, RNA in situ)
- Rev3l: (TS21, RNA in situ)
- Wif1: (TS22, RNA in situ); (TS21, RNA in situ)
- Spint2: (TS20, RNA in situ)
- Tcn2: (TS21, RNA in situ)
- Cnbp (cellular nucleic acid binding protein): (TS20, RNA in situ)
- Tshz3: (TS21, RNA in situ)
- Inhba: (TS23, RNA in situ) PMID:17592132
- Ptprz1: (TS20, RNA in situ)
- Adamts5: (TS20, RNA in situ) PMID:19334288; (TS20, RNA in situ)
- Atp5mc1: (TS21, RNA in situ)

Further genes annotated to more specific terms (53):
- Ar (androgen receptor)
- Trps1 (transcriptional repressor GATA binding 1)
- Pgr (progesterone receptor)
- Mfge8 (milk fat globule EGF and factor V/VIII domain containing)
- Svopl (SV2 related protein homolog (rat)-like)
- Cdh1 (cadherin 1)
- Trim37 (tripartite motif-containing 37)
- Bacc1 (BPTF associated chromatin complex component 1)
- Crim1 (cysteine rich transmembrane BMP regulator 1)
- Iqcm (IQ motif containing M)
- Vldlr (very low density lipoprotein receptor)
- Nabp1 (nucleic acid binding protein 1)
- Lbx2 (ladybird homeobox 2)
- Myh11 (myosin, heavy polypeptide 11, smooth muscle)
- Fut4 (fucosyltransferase 4)
- Pttg1 (pituitary tumor-transforming gene 1)
- Dact1 (dishevelled-binding antagonist of beta-catenin 1)
- Zfy2 (zinc finger protein 2, Y-linked)
- Ctxn3 (cortexin 3)
- Pecam1 (platelet/endothelial cell adhesion molecule 1)
- M1ap (meiosis 1 associated protein)
- Kmt2c (lysine (K)-specific methyltransferase 2C)
- Actc1 (actin, alpha, cardiac muscle 1)
- Esr1 (estrogen receptor 1 (alpha))
- Fbn1 (fibrillin 1)
- Col4a1 (collagen, type IV, alpha 1)
- Trim47 (tripartite motif-containing 47)
- Mrpl52 (mitochondrial ribosomal protein L52)
- Zfy1 (zinc finger protein 1, Y-linked)
- Plppr4 (phospholipid phosphatase related 4)
- Gnb4 (guanine nucleotide binding protein (G protein), beta 4)
- Ncam1 (neural cell adhesion molecule 1)
- Gpm6b (glycoprotein m6b)
- Hoxb8 (homeobox B8)
- Tubb5 (tubulin, beta 5 class I)
- Ttr (transthyretin)
- Nampt (nicotinamide phosphoribosyltransferase)
- Met (met proto-oncogene, receptor tyrosine kinase)
- Nts (neurotensin)
- Anxa11 (annexin A11)
- Hoxc11 (homeobox C11)
- Emid1 (EMI domain containing 1)
- Slc25a13 (solute carrier family 25 (mitochondrial carrier, adenine nucleotide translocator), member 13)
- 9230110F11Rik (RIKEN cDNA 9230110F11 gene)
- Alas1 (aminolevulinic acid synthase 1)
- Rgs5 (regulator of G-protein signaling 5)
- Cdh3 (cadherin 3)
- Myot (myotilin)
- Pax2 (paired box 2)
- Uchl1 (ubiquitin carboxy-terminal hydrolase L1)
- Hoxc10 (homeobox C10)
- Vgll3 (vestigial like family member 3)
- Serpina5 (serine (or cysteine) peptidase inhibitor, clade A, member 5)

Identifier: EMAPA:29138
Parent terms: is a mesonephros; part of male reproductive system
Child terms with annotated genes: nephric duct of male, mesonephric portion (161); mesonephric mesenchyme of male (213); mesonephric tubule of male (110); paramesonephric duct of male, mesonephric portion (144); degenerating mesonephric portion of male paramesonephric duct (10); coelomic epithelium of male mesonephros (15); developing vasculature of male mesonephros (13)
